Organism: Homo sapiens
Source: Enrichr library CellMarker Augmented 2021
Set type: marker genes of a cell type
Resource: http://biocc.hrbmu.edu.cn/CellMarker/

Genes (100):
- ADH7 (alcohol dehydrogenase 7 (class IV), mu or sigma polypeptide)
- AGRN (agrin)
- AQP5 (aquaporin 5)
- ARFGEF3 (ARFGEF family member 3)
- ARHGAP39 (Rho GTPase activating protein 39)
- BHLHA15 (basic helix-loop-helix family member a15)
- BPIFA1 (BPI fold containing family A member 1)
- BPIFB1 (BPI fold containing family B member 1)
- C6orf118 (chromosome 6 open reading frame 118)
- CADPS2 (calcium dependent secretion activator 2)
- CELSR1 (cadherin EGF LAG seven-pass G-type receptor 1)
- CFAP144 (cilia and flagella associated protein 144)
- CFAP43 (cilia and flagella associated protein 43)
- CFAP90 (cilia and flagella associated protein 90)
- CIMIP1 (ciliary microtubule inner protein 1)
- CLDN4 (claudin 4)
- CMTM4 (CKLF like MARVEL transmembrane domain containing 4)
- CXCL17 (C-X-C motif chemokine ligand 17)
- DAB2IP (DAB2 interacting protein)
- DDR1 (discoidin domain receptor tyrosine kinase 1)
- DLG5 (discs large MAGUK scaffold protein 5)
- DNAH5 (dynein axonemal heavy chain 5)
- EGFR (epidermal growth factor receptor)
- ENAH (ENAH actin regulator)
- EPHA2 (EPH receptor A2)
- EPHB3 (EPH receptor B3)
- ERBB2 (erb-b2 receptor tyrosine kinase 2)
- FAT1 (FAT atypical cadherin 1)
- FGFR3 (fibroblast growth factor receptor 3)
- FOXA1 (forkhead box A1)
- FOXJ1 (forkhead box J1)
- FOXQ1 (forkhead box Q1)
- GALNT5 (polypeptide N-acetylgalactosaminyltransferase 5)
- GOLM1 (golgi membrane protein 1)
- GPC1 (glypican 1)
- GRHL3 (grainyhead like transcription factor 3)
- IGFBP5 (insulin like growth factor binding protein 5)
- ITGA2 (integrin subunit alpha 2)
- JAG1 (jagged canonical Notch ligand 1)
- KIAA1217 (KIAA1217)
- KRT19 (keratin 19)
- KRT80 (keratin 80)
- LAMA5 (laminin subunit alpha 5)
- LOXL4 (lysyl oxidase like 4)
- LRIG3 (leucine rich repeats and immunoglobulin like domains 3)
- LRP5 (LDL receptor related protein 5)
- LRRC10B (leucine rich repeat containing 10B)
- LRRC73 (leucine rich repeat containing 73)
- LYPD6B (LY6/PLAUR domain containing 6B)
- MAPK15 (mitogen-activated protein kinase 15)
- MID1 (midline 1)
- MSMB (microseminoprotein beta)
- MUC5AC (mucin 5AC, oligomeric mucus/gel-forming)
- MYO5B (myosin VB)
- NAV2 (neuron navigator 2)
- NHSL3 (NHS like 3)
- NR2F2 (nuclear receptor subfamily 2 group F member 2)
- NTN1 (netrin 1)
- PKP3 (plakophilin 3)
- PLEKHS1 (pleckstrin homology domain containing S1)
- PLXNB1 (plexin B1)
- POU2AF3 (POU class 2 homeobox associating factor 3)
- PPL (periplakin)
- PRICKLE2 (prickle planar cell polarity protein 2)
- PTHLH (parathyroid hormone like hormone)
- PTK7 (protein tyrosine kinase 7 (inactive))
- PTPRF (protein tyrosine phosphatase receptor type F)
- PTPRK (protein tyrosine phosphatase receptor type K)
- RHPN2 (rhophilin Rho GTPase binding protein 2)
- RUNX1 (RUNX family transcription factor 1)
- SCARA3 (scavenger receptor class A member 3)
- SDC1 (syndecan 1)
- SH3BP4 (SH3 domain binding protein 4)
- SHROOM2 (shroom family member 2)
- SHROOM3 (shroom family member 3)
- SLC2A10 (solute carrier family 2 member 10)
- SLC44A3 (solute carrier family 44 member 3)
- SLC6A9 (solute carrier family 6 member 9)
- SOX2 (SRY-box transcription factor 2)
- SOX21 (SRY-box transcription factor 21)
- SOX9 (SRY-box transcription factor 9)
- SPEF1 (sperm flagellar and cilia associated 1)
- STOML3 (stomatin like 3)
- SYTL5 (synaptotagmin like 5)
- TANC1 (tetratricopeptide repeat, ankyrin repeat and coiled-coil containing 1)
- TEAD1 (TEA domain transcription factor 1)
- TEKT1 (tektin 1)
- TJP1 (tight junction protein 1)
- TMEM190 (transmembrane protein 190)
- TNC (tenascin C)
- TNFRSF19 (TNF receptor superfamily member 19)
- TNFRSF21 (TNF receptor superfamily member 21)
- TRIM2 (tripartite motif containing 2)
- VGLL4 (vestigial like family member 4)
- VWA1 (von Willebrand factor A domain containing 1)
- VWA2 (von Willebrand factor A domain containing 2)
- WDR38 (WD repeat domain 38)
- WFDC2 (WAP four-disulfide core domain 2)
- YAP1 (Yes1 associated transcriptional regulator)
- ZNF474 (zinc finger protein 474)

Gene set: Gastric Stem cell:Gastric Corpus
